Organism: Homo sapiens
Source: miEAA, MNDR precursor

microRNAs (1):
- hsa-mir-32

microRNA set: PFV-1 infection
